gluconokinase activity
Saccharomyces cerevisiae S288C, Gene Ontology annotations

Catalysis of the reaction: D-gluconate + ATP = 6-phospho-D-gluconate + ADP + 2 H+.

Identifier: GO:0046316
Parent terms: is a kinase activity; is a phosphotransferase activity, alcohol group as acceptor
Aspect: molecular function
Evidence codes: IBA biological aspect of ancestor; IDA direct assay; IEA electronic annotation

Genes annotated directly (1):
- YDR248C (gluconokinase): enables, IDA PMID:26279678; IEA; IBA
